SCAF1 (Homo sapiens): relations recorded in curated interaction databases

SCAF1 interacts with ABT1 (BioGRID) [PMID 33961781]; ADARB1 (BioGRID) [PMID 33961781]; ADGRG2 (HPRD) [PMID 15174051]; ADRA1B (HPRD) [PMID 15174051]; AGA (HPRD) [PMID 15174051]; AHSG (HPRD) [PMID 15174051]; ALB (IntAct/BioGRID/HPRD) [PMID 15174051]; AMPD3 (HPRD) [PMID 15174051]; AP1M1 (HPRD) [PMID 15174051]; AP4E1 (HPRD) [PMID 15174051]; APOA1 (HPRD) [PMID 15174051]; APOA2 (HPRD) [PMID 15174051]; APOA4 (HPRD) [PMID 15174051]; APOC1 (HPRD) [PMID 15174051]; APOC2 (HPRD) [PMID 15174051]; APOC3 (HPRD) [PMID 15174051]; APOE (HPRD) [PMID 15174051]; ATM (HPRD) [PMID 15174051]; BBC3 (HPRD) [PMID 15174051]; BRD3 (BioGRID) [PMID 31753913]; BRD4 (BioGRID) [PMID 35831314]; BUD31 (IntAct/BioGRID) [PMID 28298427]; C1QBP (BioGRID) [PMID 35831314]; CABLES1 (HPRD) [PMID 15174051]; CAMTA1 (HPRD) [PMID 15174051].
SCAF1 interacts with CDC16 (BioGRID) [PMID 35831314]; CDC45 (HPRD) [PMID 15174051]; CDCP1 (HPRD) [PMID 15174051]; CEP170P1 (IntAct/BioGRID) [PMID 26496610]; CEP44 (HPRD) [PMID 15174051]; CFB (HPRD) [PMID 15174051]; CFD (HPRD) [PMID 15174051]; CFH (HPRD) [PMID 15174051]; CHAC2 (BioGRID) [PMID 33961781]; CHKB (HPRD) [PMID 15174051]; CIB1 (IntAct/BioGRID) [PMID 32296183]; CIT (BioGRID) [PMID 31586073]; CLCA2 (HPRD) [PMID 15174051]; CNOT1 (HPRD) [PMID 15174051]; CRB1 (HPRD) [PMID 15174051]; CROT (HPRD) [PMID 15174051]; CST3 (HPRD) [PMID 15174051]; CTSL (HPRD) [PMID 15174051]; DCD (HPRD) [PMID 15174051]; DDX23 (BioGRID) [PMID 34079125]; DERL1 (HPRD) [PMID 15174051]; DGKG (HPRD) [PMID 15174051]; DHX40 (BioGRID) [PMID 34079125]; DHX8 (BioGRID) [PMID 34079125]; DICER1 (HPRD) [PMID 15174051].
SCAF1 interacts with DMD (HPRD) [PMID 15174051]; EIF4A3 (IntAct) [PMID 23084401]; ESR1 (IntAct/BioGRID) [PMID 31527615]; ESR2 (BioGRID) [PMID 29509190]; F2 (HPRD) [PMID 15174051]; F7 (HPRD) [PMID 15174051]; FGA (HPRD) [PMID 15174051]; FGFBP1 (BioGRID) [PMID 33961781]; FN1 (HPRD) [PMID 15174051]; FOXO1 (BioGRID) [PMID 36964488]; GABBR1 (HPRD) [PMID 15174051]; GARIN5B (HPRD) [PMID 15174051]; GCN1 (HPRD) [PMID 15174051]; GFAP (HPRD) [PMID 15174051]; GJC2 (HPRD) [PMID 15174051]; GOLGA4 (IntAct/BioGRID) [PMID 30021884]; GPN1 (BioGRID) [PMID 24981860]; GRAP2 (HPRD) [PMID 15174051]; GSC2 (IntAct/BioGRID) [PMID 32296183]; GSN (HPRD) [PMID 15174051]; GSTP1 (BioGRID) [PMID 21988832]; H1-2 (BioGRID) [PMID 33961781]; H1-4 (BioGRID) [PMID 33961781]; H1-5 (BioGRID) [PMID 33961781]; H1-6 (IntAct/BioGRID) [PMID 28514442, 33961781].
SCAF1 interacts with H2AB2 (BioGRID) [PMID 33961781]; H2AB3 (BioGRID) [PMID 33961781]; H2AC11 (BioGRID) [PMID 33961781]; H2AC13 (BioGRID) [PMID 33961781]; H2AC15 (BioGRID) [PMID 33961781]; H2AC16 (BioGRID) [PMID 33961781]; H2AC17 (BioGRID) [PMID 33961781]; H4C1 (BioGRID) [PMID 30804502]; H4C11 (BioGRID) [PMID 30804502]; H4C12 (BioGRID) [PMID 30804502]; H4C13 (BioGRID) [PMID 30804502]; H4C14 (BioGRID) [PMID 30804502]; H4C15 (BioGRID) [PMID 30804502]; H4C16 (BioGRID) [PMID 30804502]; H4C2 (BioGRID) [PMID 30804502]; H4C3 (BioGRID) [PMID 30804502]; H4C4 (BioGRID) [PMID 30804502]; H4C5 (BioGRID) [PMID 30804502]; H4C6 (BioGRID) [PMID 30804502]; H4C8 (BioGRID) [PMID 30804502]; H4C9 (BioGRID) [PMID 30804502]; HNRNPCL1 (BioGRID) [PMID 33961781]; HP (HPRD) [PMID 15174051]; HPX (HPRD) [PMID 15174051]; IGDCC4 (HPRD) [PMID 15174051].
SCAF1 interacts with IGHG1 (IntAct/HPRD) [PMID 15174051]; IGKC (HPRD) [PMID 15174051]; INO80B (BioGRID) [PMID 28561026]; ITGA2 (HPRD) [PMID 15174051]; ITGB5 (HPRD) [PMID 15174051]; ITIH1 (HPRD) [PMID 15174051]; JARID2 (HPRD) [PMID 15174051]; JMJD6 (IntAct/BioGRID) [PMID 28514442, 33961781]; KCNMA1 (HPRD) [PMID 15174051]; KLK3 (HPRD) [PMID 15174051]; KRT1 (HPRD) [PMID 15174051]; KRT10 (HPRD) [PMID 15174051]; KRT13 (HPRD) [PMID 15174051]; KRT14 (HPRD) [PMID 15174051]; KRT16 (HPRD) [PMID 15174051]; KRT5 (HPRD) [PMID 15174051]; KRT6A (HPRD) [PMID 15174051]; KRT6B (HPRD) [PMID 15174051]; KRT9 (HPRD) [PMID 15174051]; LARP4B (BioGRID) [PMID 33961781]; LAT (HPRD) [PMID 15174051]; LDB3 (HPRD) [PMID 15174051]; LIN28A (BioGRID) [PMID 33961781]; LIN28B (BioGRID) [PMID 33961781]; MAGOH (IntAct) [PMID 23084401].
SCAF1 interacts with MEOX2 (BioGRID) [PMID 32296183]; MIA2 (HPRD) [PMID 15174051]; MTSS2 (IntAct/BioGRID) [PMID 32296183]; MYC (BioGRID) [PMID 35013218, 36424410]; MYCN (BioGRID) [PMID 35013218]; MYL4 (HPRD) [PMID 15174051]; MYZAP (BioGRID) [PMID 24981860]; NCOA3 (HPRD) [PMID 15174051]; NIFK (IntAct/BioGRID) [PMID 26186194, 28514442, 33961781]; NKAPD1 (IntAct/BioGRID) [PMID 28514442, 33961781]; NLRC4 (HPRD) [PMID 15174051]; NPHS1 (HPRD) [PMID 15174051]; NPM1 (IntAct/BioGRID) [PMID 26496610]; NR2C2 (BioGRID) [PMID 30463901]; NUP43 (BioGRID) [PMID 37689310]; OASL (BioGRID) [PMID 33961781]; OBSL1 (BioGRID/HPRD) [PMID 15174051, 24711643]; OR2T6 (HPRD) [PMID 15174051]; OR3A2 (HPRD) [PMID 15174051]; OR8D2 (HPRD) [PMID 15174051]; PAIP2B (BioGRID) [PMID 33961781]; PALB2 (HPRD) [PMID 15174051]; PARP1 (BioGRID) [PMID 34079125]; PCDH1 (HPRD) [PMID 15174051]; PCED1B (HPRD) [PMID 15174051].
SCAF1 interacts with PDE4B (HPRD) [PMID 15174051]; PDZRN4 (HPRD) [PMID 15174051]; PEG3 (HPRD) [PMID 15174051]; PF4V1 (HPRD) [PMID 15174051]; PHRF1 (BioGRID) [PMID 32460013]; PLA2G4F (HPRD) [PMID 15174051]; PLAG1 (HPRD) [PMID 15174051]; PNN (IntAct/BioGRID) [PMID 28514442, 33961781]; POLR2A (BioGRID) [PMID 24981860]; POLR2B (BioGRID) [PMID 24981860]; POLR2C (BioGRID) [PMID 24981860, 34079125]; POLR2D (IntAct/BioGRID) [PMID 24981860]; POLR2E (IntAct/BioGRID) [PMID 24981860]; POLR2G (IntAct/BioGRID) [PMID 24981860, 26186194, 28514442, 33961781]; POLR2H (BioGRID) [PMID 24981860]; POLR2I (BioGRID) [PMID 24981860]; POLR2J (BioGRID) [PMID 24981860, 33961781]; POLR2K (BioGRID) [PMID 24981860]; POLR2L (BioGRID) [PMID 24981860]; POLR2M (IntAct/BioGRID) [PMID 24981860]; POU6F2 (HPRD) [PMID 15174051]; PPBP (HPRD) [PMID 15174051]; PRG4 (HPRD) [PMID 15174051]; PRR3 (BioGRID) [PMID 33961781]; PRSS3 (HPRD) [PMID 15174051].
SCAF1 interacts with PURG (BioGRID) [PMID 33961781]; PYHIN1 (BioGRID) [PMID 28077445]; QTRT2 (HPRD) [PMID 15174051]; RAD18 (BioGRID) [PMID 31076518]; RAF1 (BioGRID) [PMID 36244648]; RALY (BioGRID) [PMID 33961781]; RANBP2 (HPRD) [PMID 15174051]; RANBP3 (HPRD) [PMID 15174051]; RARA (BioGRID) [PMID 26496610]; RBM4 (IntAct/BioGRID) [PMID 28514442, 33961781]; RECQL5 (BioGRID) [PMID 24981860]; RESF1 (HPRD) [PMID 15174051]; RLF (HPRD) [PMID 15174051]; RNF123 (BioGRID) [PMID 29676528]; RNGTT (BioGRID) [PMID 29395067]; RPAP2 (BioGRID) [PMID 24981860]; RPL10 (IntAct/BioGRID) [PMID 26496610]; RPL14 (IntAct/BioGRID) [PMID 26186194, 28514442, 33961781]; RPL17 (BioGRID) [PMID 33961781]; RPL19 (BioGRID) [PMID 33961781]; RPL28 (BioGRID) [PMID 33961781]; RPL31 (BioGRID) [PMID 34079125]; RPL36 (BioGRID) [PMID 33961781]; RPLP0 (BioGRID) [PMID 33961781]; RPRD1A (IntAct/BioGRID) [PMID 24981860].
SCAF1 interacts with RPRD1B (IntAct/BioGRID) [PMID 24981860]; RPRD2 (BioGRID) [PMID 24981860]; RPS10 (BioGRID) [PMID 33961781]; RPS3 (BioGRID) [PMID 33961781]; RRP8 (IntAct/BioGRID) [PMID 28514442, 33961781]; RTN4IP1 (IntAct/BioGRID) [PMID 32296183]; RYR2 (HPRD) [PMID 15174051]; SACS (HPRD) [PMID 15174051]; SAP18 (BioGRID) [PMID 33961781]; SCAF4 (BioGRID) [PMID 24981860]; SCN5A (HPRD) [PMID 15174051]; SEC61B (HPRD) [PMID 15174051]; SEMA6C (HPRD) [PMID 15174051]; SERBP1 (BioGRID) [PMID 28695742]; SERPING1 (HPRD) [PMID 15174051]; SETX (HPRD) [PMID 15174051]; SGO2 (HPRD) [PMID 15174051]; SH3BP5 (HPRD) [PMID 15174051]; SLA2 (HPRD) [PMID 15174051]; SLC1A5 (HPRD) [PMID 15174051]; SLC25A13 (HPRD) [PMID 15174051]; SLC9A8 (HPRD) [PMID 15174051]; SNIP1 (BioGRID) [PMID 30404004]; SNRNP40 (BioGRID) [PMID 37689310]; SNRNP70 (IntAct/BioGRID) [PMID 28514442, 33961781].
SCAF1 interacts with SORBS3 (HPRD) [PMID 15174051]; SPAST (HPRD) [PMID 15174051]; SPATA31A7 (HPRD) [PMID 15174051]; SRPK2 (IntAct/BioGRID) [PMID 26167880, 32707033, 33961781]; SRSF1 (BioGRID) [PMID 33961781]; SRSF3 (BioGRID) [PMID 33961781]; SRSF4 (BioGRID) [PMID 33961781]; SRSF5 (BioGRID) [PMID 33961781]; SRSF6 (BioGRID) [PMID 33961781]; SRSF7 (BioGRID) [PMID 33961781]; SSRP1 (BioGRID) [PMID 35271311]; ST13 (HPRD) [PMID 15174051]; STAU1 (BioGRID) [PMID 30948266]; SUPT5H (BioGRID) [PMID 29395067]; SUPT6H (BioGRID) [PMID 24981860]; SYMPK (BioGRID) [PMID 29395067]; THOC1 (IntAct/BioGRID) [PMID 26496610]; THOC7 (IntAct/BioGRID) [PMID 26496610]; THRAP3 (HPRD) [PMID 15174051]; TIAM1 (HPRD) [PMID 15174051]; TLN2 (HPRD) [PMID 15174051]; TMEM115 (HPRD) [PMID 15174051]; TOP1 (BioGRID) [PMID 35271311]; TOP3B (BioGRID) [PMID 35748872]; TRAPPC11 (HPRD) [PMID 15174051].
SCAF1 interacts with TSC22D1 (HPRD) [PMID 15174051]; TTN (HPRD) [PMID 15174051]; TTPAL (HPRD) [PMID 15174051]; TTR (HPRD) [PMID 15174051]; U2AF2 (IntAct/BioGRID) [PMID 28514442, 33961781]; UBQLN4 (IntAct/BioGRID/HPRD) [PMID 16713569]; ZBTB2 (BioGRID) [PMID 33301849]; ZBTB48 (IntAct/BioGRID) [PMID 28514442, 33961781]; ZNF232 (HPRD) [PMID 15174051]; ZNF292 (HPRD) [PMID 15174051]; ZRANB1 (BioGRID) [PMID 35944360].